nuclear vitamin D receptor binding (GO:0042809)
Rattus norvegicus, miEAA, GO Annotations indirect mature

microRNAs (2):
- rno-miR-27a-3p
- rno-miR-27b-3p
